GO term: generation of catalytic spliceosome for second transesterification step
Species: Mus musculus
Database: Gene Ontology annotations
Description: Conformational rearrangement of the spliceosomal complex containing the RNA products from the 1st step of splicing to form the catalytic site for the second step of splicing.
Identifier: GO:0000350
Synonyms: formation of catalytic spliceosome for second transesterification step
Parent terms: is a protein-RNA complex assembly; part of spliceosomal conformational changes to generate catalytic conformation
Aspect: biological process
Evidence codes: IBA biological aspect of ancestor; IEA electronic annotation

Genes annotated directly (2):
- Prpf18 (pre-mRNA processing factor 18): involved in, IBA
- Isy1 (spliceosome associated protein): involved in, IEA; IBA
